Organism: Homo sapiens
Source: GeneSigDB
Tissue: Stem Cell
Study organism: Human
Platform: Custom cDNA Array
Source paper: PMID 16263424, Table21

Genes (16):
- PSPH (phosphoserine phosphatase)
- FN1 (fibronectin 1)
- DLGAP1 (DLG associated protein 1)
- LTBP1 (latent transforming growth factor beta binding protein 1)
- TM4SF1 (transmembrane 4 L six family member 1)
- HOXB6 (homeobox B6)
- DDIT4 (DNA damage inducible transcript 4)
- SNED1 (sushi, nidogen and EGF like domains 1)
- PLOD2 (procollagen-lysine,2-oxoglutarate 5-dioxygenase 2)
- AGTR1 (angiotensin II receptor type 1)
- ECM2 (extracellular matrix protein 2)
- HOXA5 (homeobox A5)
- GPC4 (glypican 4)
- ID1 (inhibitor of DNA binding 1)
- NFIB (nuclear factor I B)
- CPNE8 (copine 8)

Signature: StemCell_Wagner05_32genes
Table 2. Genes upregulated (>twofold) in all sources of MSC vs human fibroblasts (HS68) All genes with a more than twofold upregulation in each of the four types of MSC vs HS68 are summarized in this table. Mean differential expression in 8 corresponding hybridizations is presented as log2ratio (mean log2ratioO1). (*)=mean ratio < SD; (**) 5 less than twofold upregulation in CB-MSC-M3.  Error estimate is presented as standard deviation (SD). FDR 5 0.
